Alagille syndrome
Mus musculus, Rat Genome Database disease ontology annotations

A liver disease that is characterized by an accumulation of bile in the liver resulting from a reducted number of liver small bile ducts.

Identifier: DOID:9245
Synonyms: AHD; Alagille's syndrome; Alagille-Watson syndrome; ALGS; arteriohepatic dysplasia; Arteriohepatic Dysplasia (AHD)
Parent terms: is a congenital heart disease; is a intrahepatic cholestasis; is a syndrome; is a Multiple Abnormalities
Child terms with annotated genes: ALAGILLE SYNDROME 1 (1); ALAGILLE SYNDROME 2 (1)
Evidence codes: IAGP association of genotype and phenotype; IMP mutant phenotype; ISO sequence orthology

Genes annotated directly (2):
- Jag1 (jagged 1): IAGP from MouseDO; IMP PMID:16875832; ISO from ClinVar PMID:10213047; 4 more
- Notch2 (notch 2): ISO from CTD; ISO from ClinVar PMID:16773578; ISO PMID:16773578
